Organism: Homo sapiens
Source: ChEA3 tissue library, other lower GI
Content: genes co-expressed with the factor in samples of this tissue

Co-expressed genes (300):
UPF2, POLR1C, TRUB2, DYNC1I2, CWC25, FAM167B, SPRYD4, CMB9-22P13.1, CDK11A, PCGF1, ERICH1, CFDP1, AP1M1, OPRD1, GDPGP1, TRNAU1AP, CD28, METAP2, FBXO27, P2RX5-TAX1BP3, ATAD3C, PSMD14, ADM5, NANS, RPF1,
NSRP1, CEP104, RP11-383F6.1, SNRNP27, RBM34, AC069542.1, LARP1B, PMS2P1, FAM133B, ARB2A, PFDN1, ORC6, MAPK9, MITD1, EIF5B, TUBGCP2, PEAK3, SLC35E3, TSLIG1, AP006285.1, AP006285.2, RP11-286N22.8, GEMIN6, RAB13, MRPS33,
MRPS5, SPRED3, ORAI2, WDR70, NRDE2, TLCD2, AHI1, LTBR, NUPR1, ACOT9, TRAPPC5, RSRC1, NKAP, DDIT3, STAG3L2, ZNF556, AAK1, RPL32P3, CWF19L2, GARRE1, PFDN4, FRG1HP, IL4I1, SKA1, CSTB,
DDX27, DHFR2, C5AR2, SNRNP35, RNPC3, SELENOS, C12orf43, MTCO2P22, KIN, PSPN, FRMPD1, GNL3L, CYP20A1, RSPH3, INO80B, TMEM234, CCDC174, PEX16, OPA3, DRAXIN, ABHD1, ZRSR2, MTG2, ATP5ME, TBCA,
ISY1, BBOF1, RSRC2, CCNDBP1, NUBPL, FBXW10, GFOD2, KNOP1, NMT1, AC025335.1, FAM177A1, DOCK8-AS1, PLAAT3, BCAS4, RP11-624J6.2, SNUPN, EIF4E2, CD52, UPP1, CIRSR, LIN52, PFDN6, OTUB1, POLR1G, TRMT10B,
FSAF1, RABEPK, CASP4, MPHOSPH8, RP11-358L22.2, LYAR, MTCO1P25, SYAP1, PNPT1, U47924.6, IAH1, GSDMA, RP11-192H23.4, KCNK6, LY6G5C, DHRS7B, TCF25, MPLKIP, GP5, METTL2B, PBDC1, SOX4, UBA52, MEMO1, PRXL2C,
C15orf40, LRRC2, SYF2, GBP1P1, ACKR1, TMA7, YTHDC1, AC019109.1, RPAIN, HINFP, NANOGNB, ARL3, POLR2J3, NMI, EIF2S2, E2F3P2, TMEM266, SLC19A4P, TBCB, CFAP97D1, GPAA1P2, LDLRAD2, LAIR1, MED10, CCL5,
SNX29P2, METTL21A, ZNF500, GTF2F1, EMC3, SH2D3A, ZMAT2, OST4, SFI1, PSMB10, NARF, RPS27L, ABCF1, MMACHC, STYXL1, CABYR, AP4M1, TIMM50, CRIPTO3, STOML1, FAM110D, CCDC142, HSPBP1, ZNF554, WHAMM,
SH3BGRL3, FRG1, NUDCD2, SP110, FCRL2, NDUFV3, HINT3, FTLP14, TMA16, DCPS, RP11-680E19.1, SEM1, BRD3, MCF2L2, ZNF7, SCRG1, AICDA, DDX46, MRNIP, ZSWIM7, TANGO2, SPRYD7, SLAMF6, HARS1, H2AJ,
SURF6, SREK1IP1, BNIPL, CERS5, KCNG4, RP1-34L19.1, MESD, DNAJC17, PAK1, C3orf62, ZDHHC24, CHST12, YBX3, ABCB5, ZC3H8, C6orf141, RBFOX3, ANKS3, PLAAT4, RASEF, DYNC1LI1, PDCD11, SERF2, C17orf75, ZBTB8B,
LARP7, CTBP2P8, TMEM217, TOP1, RAD51C, WBP4, NEUROD2, CLPP, ZNHIT1, LRRC27, AC083899.1, RILPL1, HRH4, CCNB3P1, PET100, RP4-569D19.5, COMMD5, POLN, TMEM223, PLK3, AFMID, TATDN1, IFT20, GGT5, BIN3,
AIRIM, GPX4, CTD-3105H18.14, GATD3, HSCB, TSPAN10, AL928654.7, DUSP23, IFITM2, MAP3K13, TSLIG3C, ZNF620, H4C15, CNR2, FAU, TRAPPC2, RP5-859M6.1, RPL38, MTCO3P22, DALRD3, RP11-2I17.1, POLR2J, SELENOW, AC074019.2, FBXL18

Transcription factor: SP140L (SP140 like nuclear body protein)
